# BENZTHIAZIDE

Organism: Homo sapiens
Source: DGIdb

Targets (4):
- SLC12A3 (solute carrier family 12 member 3): inhibitor; ChEMBL, TEND, TdgClinicalTrial
- CA2 (carbonic anhydrase 2): TTD
- BAZ2B (bromodomain adjacent to zinc finger domain 2B): DTC
- CYP3A4 (cytochrome P450 family 3 subfamily A member 4): DTC
